posterior polymorphous corneal dystrophy 3
Rattus norvegicus, Rat Genome Database disease ontology annotations

A posterior polymorphous corneal dystrophy that has material basis in heterozygous mutation in the ZEB1 gene on chromosome 10p11.22.

Identifier: DOID:0110857
Synonyms: PPCD3
Parent terms: is a monogenic disease; is a posterior polymorphous corneal dystrophy
Evidence codes: ISO sequence orthology

Genes annotated directly (1):
- Zeb1 (zinc finger E-box binding homeobox 1): ISO from CTD; ISO from OMIM; ISO from ClinVar PMID:25741868
